Organism: Rattus norvegicus
Source: Gene Ontology annotations
Aspect: biological process
Evidence codes: IBA biological aspect of ancestor; IEA electronic annotation; IMP mutant phenotype; ISO sequence orthology; ISS sequence or structural similarity

Genes annotated directly (8):
- Ercc2 (ERCC excision repair 2, TFIIH core complex helicase subunit): involved in, IEA; ISO
- Usp7 (ubiquitin specific peptidase 7): involved in, ISS; ISO
- Elof1 (elongation factor 1): involved in, IEA; ISO
- Ercc8 (ERCC excision repair 8, CSA ubiquitin ligase complex subunit): acts upstream of or within, ISO | involved in, IEA; ISO
- Xab2 (XPA binding protein 2): involved in, IEA; ISO; ISS PMID:10944529
- Ercc6 (ERCC excision repair 6, chromatin remodeling factor): acts upstream of or within, ISO | involved in, IMP PMID:31644904; IBA; IEA; ISO
- Hmgn1 (high mobility group nucleosome binding domain 1): acts upstream of or within, ISO
- Uvssa (UV-stimulated scaffold protein A): involved in, ISS; IBA; ISO

Genes annotated directly: involved in, ISO (4):
Ercc5, Rbx1, Ercc3, Whr1

GO term: transcription-coupled nucleotide-excision repair
The nucleotide-excision repair process that carries out preferential repair of DNA lesions on the actively transcribed strand of the DNA duplex. In addition, the transcription-coupled nucleotide-excision repair pathway is required for the recognition and repair of a small subset of lesions that are not recognized by the global genome nucleotide excision repair pathway.
Identifier: GO:0006283
Synonyms: TC-NER; transcription-coupled NER; transcription-coupled repair
Parent terms: is a nucleotide-excision repair
